# protein import into nucleus

Organism: Danio rerio
Source: Gene Ontology annotations
Aspect: biological process
Evidence codes: IBA biological aspect of ancestor; IDA direct assay; IEA electronic annotation; IMP mutant phenotype; ISS sequence or structural similarity

The directed movement of a protein from the cytoplasm to the nucleus.

Genes annotated directly (6):
- nup62l (nucleoporin 62 like): acts upstream of or within, IDA PMID:25605329
- ipo13a (importin 13a): involved in, IBA; IEA
- fam53b (family with sequence similarity 53 member B): acts upstream of or within, IMP PMID:25183871 | involved in, IBA
- hikeshi (heat shock protein nuclear import factor hikeshi): involved in, ISS; IBA
- ipo13b (importin 13b): involved in, IBA; IEA
- ran (RAN, member RAS oncogene family): involved in, ISS; IBA

Genes annotated directly: involved in, IBA (13):
- nup98 (nucleoporin 98 and 96 precursor)
- prickle1b (prickle homolog 1b)
- nup107 (nucleoporin 107)
- pttg1ipa (PTTG1 interacting protein a)
- nup133 (nucleoporin 133)
- pttg1ip2
- nup88 (nucleoporin 88)
- nup153 (nucleoporin 153)
- pom121 (POM121 transmembrane nucleoporin)
- nup188 (nucleoporin 188)
- ipo11 (importin 11)
- nup93 (nucleoporin 93)
- nup85 (nucleoporin 85)

Genes annotated directly: involved in, IEA; IBA (4):
ipo5, kpnb1, tnpo1, tnpo2b

Genes annotated directly: involved in, IEA (9):
ipo4, snupn, tprb, kpna5, kpna6, tpra, kpna3, kpna1, nutf2

Further genes annotated to more specific terms (3):
- dzip1 (DAZ interacting zinc finger protein 1)
- nup35 (nucleoporin 35)
- nup54 (nucleoporin 54)

Identifier: GO:0006606
Synonyms: establishment of protein localization to nucleus; protein import into cell nucleus; protein nucleus import; protein transport from cytoplasm to nucleus
Parent terms: is a intracellular protein transport; is a protein localization to nucleus; is a import into nucleus; is a establishment of protein localization to organelle
Child terms with annotated genes: NLS-bearing protein import into nucleus (7)
